Actively cycling cell, Skin
Mus musculus, CellMarker 2.0

Papers: Troy/Tnfrsf19 marks epidermal cells that govern interfollicular epidermal renewal and cornification. Stem cell reports 2021 (PMID 34358453)
Tissue: Skin
Condition: normal

Marker genes (2):
- Mki67 (antigen identified by monoclonal antibody Ki 67): experiment (PMID 34358453)
- EGFP: experiment (PMID 34358453)
